Organism: Homo sapiens
Source: Harmonizome dataset MiRTarBase microRNA Targets
Set type: microRNA
Association: target gene-microRNA associations from low-throughput or high-throughput microRNA targeting studies
Measurement: association by data aggregation

Genes (32):
AIMP2, ANKRD12, BAX, BCL2, CALU, CCND1, GATAD2B, GPBP1, HDLBP, IL6, IMPA1, KLHL12, KLHL15, LIMA1, MCMBP, MTA2, NCOA4, NOLC1, NUFIP2, OSBP, POLR1B, PPP2R5E, PRKACA, SCARB2, SRP68,
STK16, TMEM167B, TRIM16L, TUBB4B, USP22, VANGL1, ZCCHC7

Gene set: hsa-miR-365a-3p
Link: http://mirtarbase.mbc.nctu.edu.tw/php/detail.php?mirtid=MIRT006243
